# TG(16:1(9Z)/20:4(8Z,11Z,14Z,17Z)/20:4(8Z,11Z,14Z,17Z))

Organism: Homo sapiens
Source: Harmonizome dataset HMDB Metabolites of Enzymes
Set type: metabolite
Association: protein-metabolite associations by manual literature curation
Measurement: association by literature curation

Genes (34):
- SLC27A1 (solute carrier family 27 member 1)
- CEL (carboxyl ester lipase)
- CPT1B (carnitine palmitoyltransferase 1B)
- PNLIPRP1 (pancreatic lipase related protein 1)
- LIPC (lipase C, hepatic type)
- LIPE (lipase E, hormone sensitive type)
- CES1 (carboxylesterase 1)
- P4HB (prolyl 4-hydroxylase subunit beta)
- CETP (cholesteryl ester transfer protein)
- APOB (apolipoprotein B)
- APOE (apolipoprotein E)
- PNLIPRP2 (pancreatic lipase related protein 2 (gene/pseudogene))
- LIPA (lipase A, lysosomal acid type)
- CD36 (CD36 molecule (CD36 blood group))
- MGLL (monoglyceride lipase)
- LIPG (lipase G, endothelial type)
- PLB1 (phospholipase B1)
- PNPLA3 (patatin like domain 3, 1-acylglycerol-3-phosphate O-acyltransferase)
- MOGAT1 (monoacylglycerol O-acyltransferase 1)
- MOGAT3 (monoacylglycerol O-acyltransferase 3)
- APOC3 (apolipoprotein C3)
- APOA5 (apolipoprotein A5)
- DGAT1 (diacylglycerol O-acyltransferase 1)
- MTTP (microsomal triglyceride transfer protein)
- MOGAT2 (monoacylglycerol O-acyltransferase 2)
- PNPLA4 (patatin like domain 4, phospholipase and triacylglycerol lipase)
- LPL (lipoprotein lipase)
- LIPF (lipase F, gastric type)
- CPT1A (carnitine palmitoyltransferase 1A)
- APOA4 (apolipoprotein A4)
- APOA1 (apolipoprotein A1)
- PNLIP (pancreatic lipase)
- CPT2 (carnitine palmitoyltransferase 2)
- DGAT2 (diacylglycerol O-acyltransferase 2)

Link: http://www.hmdb.ca/metabolites/HMDB48980
